# Paronychia Inflammation

Organism: Homo sapiens
Source: Harmonizome dataset DisGeNET Gene-Disease Associations
Set type: disease
Association: gene-disease associations curated from genetic association studies
Measurement: genetic association by data aggregation from genome-wide association and other genetic association studies

Genes (11):
SCN9A, LAMA3, STAT3, RETREG1, LAMC2, ADAM17, EGFR, KIF1A, LAMB3, SLC39A4, WNK1

Link: https://www.disgenet.org/browser/0/1/0/C0030578
